# Caroli syndrome

Organism: Xenopus tropicalis
Source: Alliance of Genome Resources disease annotations
Evidence codes: IEA electronic annotation

A syndrome that is characterized by the presence of associated congenital hepatic fibrosis and that is associated with autosomal recessive polycystic kidney disease.

Associated genes (1):
- pkhd1 (PKHD1 ciliary IPT domain containing fibrocystin/polyductin): implicated via orthology, IEA based on Pkhd1 (Mmu)

Identifier: DOID:0081394
Synonyms: Caroli's syndrome
Parent terms: is a autosomal recessive disease; is a syndrome; is a hepatic vascular disease; is a bile duct disease; is a vein disease
